# ILF lymphatic endothelium, large intestine

Organism: Homo sapiens
Source: Human Reference Atlas ASCT+B tables
Organ: large intestine
References: PMID:24997029; https://doi.org/10.1007/978-1-4939-0897-4_3

Gene markers (1):
LYVE1

Protein markers (1):
LYVE1

Located in: gut associated lymphoid tissue (GALT)/Isolated lymphoid follicles (ILF)
